TCF7L1 (transcription factor 7 like 1)
Homo sapiens, ChEA3, ARCHS4 co-expression library

Content: the 300 genes whose expression follows the factor's most closely across public RNA-seq samples

Co-expressed genes (300):
VRTN, ZSCAN10, HHLA1, PHC1, CYP2S1, SALL2, FZD7, RBPMS2, SEPHS1, LIN28A, C13orf42, TRIM71, CECR2, ABHD12B, DNMT3B, GPC4, TERF1, USP44, SEMA6A, CLDN6, ZFP42, SLC7A3, FGFR1, L1TD1, CNMD,
PODXL, LRRK1, CRIPTO, LRRN1, VASH2, SOX2, TEAD2, APELA, PRDM14, DPPA4, IGF2BP1, POLR3G, EPHA1, JARID2, NASP, NANOG, RPL39L, LARP7, KNOP1, RCOR2, SALL4, ZIC5, NLGN4X, GJC1, ZIC2,
SLC16A1, GLI2, POU5F1, SINHCAF, ZNF532, TENT5B, ARID3B, SNRPF, IGF2BP3, POU5F1B, LOC102724560, AASS, ALDH7A1, FBN3, SFRP1, PHC1P1, NR6A1, RND2, PSIP1, GPR176, ZIC3, JADE1, HES3, HMGB3, COL26A1,
SMO, PLEKHG4B, SFRP2, MFAP2, MTA3, MFGE8, SOX13, ERVMER34-1, CRIPTO3, CD24, ROR1, HELLS, GLB1L3, SNRPD1, CACHD1, ANOS1, GULP1, UGP2, PAWR, FOXD3, SMARCC1, MYH10, ZNF738, LARGE2, PTMA,
HIP1, PIF1, BEND3, VANGL2, AUTS2, KLHDC7A, PAICS, NXN, NLN, CLN8, CBX2, SALL1, IGDCC3, FAM124A, HESX1, ANKRD18CP, SNRPN, FRAS1, ADAMTS19, CA14, IL17RD, CSRP2, SSB, DNMT3A, CGNL1,
ADAMTS7, ACVR2B, SLIRP, TYRO3, UHMK1, RCC2, PCGF2, MSH2, HNRNPA1, IGF2BP2, ZNF826P, ZNF850, RBPMS, SALL3, PPP1R9B, HSPE1, ZNF90, PHGDH, NT5DC2, ELF4, PLCXD1, RRAS2, MBNL1, ENAH, ZNF219,
ZNF423, AIF1L, SMPDL3B, RPL41, MTPN, GINS1, GYG2, ATXN3, CKS2, HMGA1, GRK2, CTBP2, LIN28B, FGFBP3, PIMREG, WWC2, FOXI3, CHEK1, EHBP1L1, AKIRIN1, HNRNPD, NPM1, GINS4, ADGRL2, PTK2B,
TAGLN2, FAM222B, SEM1, FOXH1, CBX1, NOTCH3, MARVELD3, BEX3, KCNAB2, MEX3D, SNURF, EFS, DBN1, CCNB1IP1, LCP1, KLF13, CACNG7, OAZ1, MT-ATP8, SRRM1, MIDN, PCDH1, PLA2G3, FAM120A, IGLON5,
EPHX3, QPRT, PPP6R1, LRAT, CMPK1, CENPK, DBNL, FZD2, SYT6, HMGA2, ZBTB8A, MT-CO2, TRIML2, MARCKSL1, MDK, NDUFS5, PCLAF, KLHL23, CSK, LDHB, TCF7L2, NCOA4, FLVCR1, GLDC, HLA-DPB2,
GJA1, CARHSP1, TRIM24, ZNF793, RNFT2, FKBP3, BPTF, ATP11B, TGOLN2, SOX12, POLR1G, CIB2, ZNF618, LAPTM4B, WIPF1, MAGI1, NKAIN1, SUN2, GEMIN6, ZNF462, QSER1, BMPR1A, ARMCX2, DOCK2, NCALD,
TLN1, ATP5ME, ANXA11, ARPC1B, RAC2, ZNF281, ZNF589, MIR1915HG, TRIM25, TMEM97, HLA-A, DFFA, SARNP, BLTP2, SERF1B, PICALM, MSN, SOX21, METTL2B, PSAT1, DRAXIN, ESRP1, SUMO2, HAUS1, RPS27,
TMEM258, LSM12, EFHD2, LNPEP, PALM3, TSSC2, UNC13D, MGST1, TAP2, GABRB3, OTX2, CHAF1A, GLI3, POU2F1, STAT6, MRPS21, ARHGAP30, ADH5, PANK1, CHEK2, TMSB15A, HMGB1, SET, ISY1-RAB43, FERMT3
